Organism: Homo sapiens
Source: Gene Ontology annotations
Aspect: biological process
Evidence codes: IBA biological aspect of ancestor; IDA direct assay; IEA electronic annotation; IMP mutant phenotype

Genes annotated directly (3):
- SLC14A1 (solute carrier family 14 member 1 (Kidd blood group)): involved in, IDA PMID:19865084; IEA; IBA
- AQP9 (aquaporin 9): involved in, IMP PMID:9514918
- SLC14A2 (solute carrier family 14 member 2): involved in, IEA; IBA

Genes annotated directly: involved in, IEA (5):
AQP10, AQP3, AQP7, AQP7B, AQP8

GO term: urea transmembrane transport
The process in which urea, the water-soluble compound H2N-CO-NH2, is transported from one side of a membrane to the other by means of some agent such as a transporter or pore.
Identifier: GO:0071918
Synonyms: urea membrane transport
Parent terms: is a urea transport; is a transmembrane transport
